Phencyclidine Abuse
Homo sapiens, DisGeNET, curated associations

UMLS: C0031391
Class: Mental or Behavioral Dysfunction

Associated genes (7):
- CALM1 (calmodulin 1): score 0.30; CTD; 1 papers
- CALM2 (calmodulin 2): score 0.30; CTD; 1 papers
- CAMK2B (calcium/calmodulin dependent protein kinase II beta): score 0.30; CTD; 1 papers
- SCARB1 (scavenger receptor class B member 1): score 0.30; CTD; 1 papers
- FDFT1 (farnesyl-diphosphate farnesyltransferase 1): score 0.30; CTD; 1 papers
- APOL2 (apolipoprotein L2): score 0.30; CTD; 1 papers
- GCC1 (GRIP and coiled-coil domain containing 1): score 0.30; CTD; 1 papers
